Set: transcription factor activity, RNA polymerase II core promoter sequence-specific binding involved in preinitiation complex assembly (GO:0001075)
Species: Danio rerio
Database: FishEnrichr library GO Molecular Function 2018
Set type: genes annotated to a Gene Ontology molecular function

Genes (13):
taf4 dachb taf2 si:dkey-219c3 dacha taf4b LOC100535468 dr1 dachd taf9 drap1 taf1 dachc
